# MP:0006317 decreased urine sodium level

Organism: Mus musculus
Source: Enrichr library MGI Mammalian Phenotype 2017
Set type: genes associated with a phenotype

Genes (24):
Adamts1, Adcy6, Agt, Akr1b1, Bsnd, Cltrn, Cybb, Cyp2c23, Drd3, Hsd11b2, Mas1, Pou3f3, Ptger1, Spp1, Slc12a1, Slc12a3, Slc4a11, Stk39, Tgfb1, Umod, Upk2, Vav2, Vav3, Wnk1
